Disease: spermatogenic failure 9
Species: Homo sapiens
Database: Rat Genome Database disease ontology annotations
Description: A male infertility characterized by round-headed spermatozoa lacking an acrosome and that has material basis in autosomal recessive inheritance in a mutation in the DPY19L2 gene on chromosome 12q14.
Identifier: DOID:0111156
Synonyms: complete globozoospermia; SPGF9; total globozoospermia
Parent terms: is a autosomal recessive disease; is a male infertility due to globozoospermia
Evidence codes: IAGP association of genotype and phenotype

Genes annotated directly (1):
- DPY19L2 (dpy-19 like 2): IAGP from ClinVar; IAGP from OMIM; IAGP from ClinVar PMID:21397064; 2 more
